Organism: Mus musculus
Source: Gene Ontology annotations
Aspect: cellular component
Evidence codes: IBA biological aspect of ancestor; IDA direct assay; IEA electronic annotation; ISO sequence orthology; ISS sequence or structural similarity

Genes annotated directly (13):
- Gria1 (glutamate receptor, ionotropic, AMPA1 (alpha 1)): is active in, IDA PMID:22623657 | located in, ISO
- Shisa8 (shisa family member 8): is active in, IBA
- Tacr3 (tachykinin receptor 3): located in, ISO; IEA
- Ppp1r9b (protein phosphatase 1, regulatory subunit 9B): located in, ISO; IEA
- Lrrc4c (leucine rich repeat containing 4C): is active in, IDA PMID:22922712
- Shisa7 (shisa family member 7): is active in, IBA
- Clcn2 (chloride channel, voltage-sensitive 2): located in, IEA; ISO
- Atp2b2 (ATPase, Ca++ transporting, plasma membrane 2): located in, ISS; ISO
- Icam5 (intercellular adhesion molecule 5, telencephalin): located in, IDA PMID:23897576; IEA
- Shisa9 (shisa family member 9): is active in, IBA | located in, IDA PMID:20185686; IEA
- Shisa6 (shisa family member 6): is active in, IBA
- Dagla (diacylglycerol lipase, alpha): located in, IDA PMID:16723519; IEA
- Gper1 (G protein-coupled estrogen receptor 1): located in, ISS; IEA; ISO

Genes annotated directly: located in, ISO (4):
Akap5, Atp2b1, Itga8, Palm

Genes annotated directly: located in, IEA (6):
Atp6ap2 Ddn Drd1 Kcnc3 Slc9a5 Trpv1

GO term: dendritic spine membrane
The portion of the plasma membrane surrounding a dendritic spine.
Identifier: GO:0032591
Parent terms: is a neuron projection membrane; is a synaptic membrane; part of dendrite membrane; part of dendritic spine
Child terms with annotated genes: cytoplasmic side of dendritic spine plasma membrane (1)
